vacuolar membrane
Bos taurus, Gene Ontology annotations

The lipid bilayer surrounding the vacuole and separating its contents from the cytoplasm of the cell.

Identifier: GO:0005774
Parent terms: is a bounding membrane of organelle; part of vacuole
Child terms with annotated genes: autophagosome membrane (43); vacuolar proton-transporting V-type ATPase complex (27); PAS complex (3); Ragulator complex (7); lytic vacuole membrane (258); vacuolar HOPS complex (1)
Aspect: cellular component
Further genes annotated only to more specific terms: 301
Evidence codes: IBA biological aspect of ancestor; IEA electronic annotation; ISS sequence or structural similarity

Genes annotated directly (4):
- VMP1 (vacuole membrane protein 1): located in, ISS; IEA
- NPRL2 (NPR2 like, GATOR1 complex subunit): is active in, IBA
- WDR24 (WD repeat domain 24): is active in, IBA
- SLC36A2 (solute carrier family 36 member 2): is active in, IBA

Genes annotated directly: located in, IEA (5):
ABCC13, MTMR2, SLC22A17, TMEM138, VPS4A
